Organism: Homo sapiens
Source: ChEA3 tissue library, heart
Content: genes co-expressed with the factor in samples of this tissue

Co-expressed genes (300):
ZNF468, ARHGAP28, PALB2, GCC2, RPAIN, ETNK2, MYO5C, PARP8, TMEM52B, RP11-480I12.9, ZNF200, RP11-849H4.2, GPR65, SCLY, LILRA2, SEH1L, DTX4, GPR63, RP11-551L14.4, GATAD1, C10orf67, SFTPB, ANKRD42, CDC20B, RUNDC3A,
RP11-10G12.2, RPE, MTAP, ZNF8, KAT14, ZNHIT3, SPDYE3, STMND1, ZSCAN2, IFT56, AHI1, ZNF626, MARVELD3, PIK3CD, SIRPB1, NOL11, PSMG4, PSPN, TTL, RP13-644M16.4, TNFAIP8, RP11-10O17.1, PDZD9, HCAR1, LA16C-431H6.6,
ACTR3C, ATAD3C, MAGEA11, CARF, OR51E2, CEACAM22P, STK32A, WTAPP1, ZNF157, NDST4, PTH2R, MSNP1, NPM1P24, CTB-23I7.3, PHOX2B, PSG11, RP11-339A11.1, USP17L6P, RP11-618I10.4, WBP2NL, ZNF679, OR10J8P, SLC1A6, SLC39A4, ARHGAP42P5,
RP11-546B8.3, ATP6V0CP1, RP4-675G8.3, ARL5C, RP11-561N12.6, FUT6, RP11-570L14.1, POU2AF1, AC004813.1, ZNF808, RP11-80H5.5, PRAM1, NLK, LRRC69, BRME1, TROAP, ALKBH2, SDSL, FBXL20, FAM131A, HENMT1, IRAK1BP1, ZNF767P, UNKL, RSBN1L,
DDX23, OGFR, CERS5, CDAN1, GNAI3, NARF, ZCCHC8, PSMA6, NPHS2, CCDC66, SLC4A1, MISO1, FRS3, SNCA, AFG2A, ZNF264, NGLY1, XPNPEP3, COX11, NANS, MOSPD2, ELMOD3, WDR73, ACOX1, ZBTB7B,
MLKL, LRCH3, SLC25A23, DEMA1, SNX11, RIMKLA, ZNF555, RNASET2, CAMK1, MRTO4, ADPGK, TMEM41B, NKAP, AP4S1, CHMP1B, BMERB1, UNC80, PEX26, MTG2, IFT22, EPB41L5, NUP107, TRIM73, FHIP1A, OSBPL10,
SEMA6B, ATPAF2, MTND1P10, DPPA4, TVP23C, VPS35L, RPS6KB2, AC069368.3, IPO11, LSM7, RAB32, TSLIG1, ARHGAP22, FKBP11, GIMAP1, COQ5, ZNF121, PSEN1, PCNX4, TEN1, ZNF471, RBM8A, RBM5, HUS1, PPP1R26P4,
ZBED5, GAREM1, DHX36, CCNB3P1, CSF3R, MKNK1, UBE2Q1, TLNRD1, ZNF506, PRMT2IP, FIBP, UBE2J2, PDS5A, MX1, CCDC12, AVL9, POMT2, C19orf12, TRIM33, RBBP6, KIAA0930, ITGB2, SPRYD4, LPAL2, PM20D2,
HLA-F, SHPRH, H2BC26, MVD, RANBP9, IER5, ABCE1, GNE, TMEM123, EHBP1L1, NFE2L2, CBL, IRAG1, IFT80, PSIP1, TESC, TMEM170A, ATP6V1A, COTL1, CDC5L, ANK3, TMEM209, TANGO2, NSMF, FER,
PPM1B, HCFC1, TMEM147, EIF2B3, STIP1, FLYWCH1, PYGL, PI4KB, ELOC, ORAI2, KIFC3, STARD10, LGALS8, ARHGEF6, WDR90, RACK1, CCNB1IP1, ANKLE2, PUM1, ATOSB, PRKCB, FHIP2B, ZNF525, RAB1B, SPN,
TP53INP1, SMARCA5, NCOA1, AK2, EMP2, GPR107, RP11-244E17.1, INTU, ME2, GRWD1, NXN, VGLL4, VPS13B, PTCH1, ELK4, DCAF11, TPX2, ZNF761, EFR3A, VAPB, POLR2A, SMIM7, ASPA, MYCL, ARSL,
MAPK1IP1L, RALGAPA1, EVI5, DNTTIP2, RPL21, ZNF702P, RASGRP3, TMEM59, NEDD4, E2F5, PGA5, KNOP1, NOS2, CLVS2, ZNF28, ZNF286A, HAPSTR1, VPS26C, FGF10, HBB, LGR5, CPSF1P1, APLP1, ZNF845, SLC28A2

Transcription factor: ZNF813 (zinc finger protein 813)
